HIC2 (HIC ZBTB transcriptional repressor 2)
Homo sapiens, ChEA3 tissue library, urinary

Content: genes co-expressed with the factor in samples of this tissue

Co-expressed genes (300):
CBX2, EDC3, GTPBP3, ZNF74, BCOR, XRCC3, DHX30, IGF2BP1, E2F2, UBE2O, CERS1, PFAS, CDT1, ISL2, SP9, ZNF282, CRKL, MAZ, POLD1, SLC35F1, HASPIN, JPH3, KIF7, LINC02693, CASKIN1,
HCFC1, GBX1, TONSL, ESPL1, ZBED4, DPF1, CSNK1E, SLAIN1, EN2, PELP1, ACVR2B, GEMIN4, PHF13, DPYSL5, MIEF1, SETD1A, ZNF689, GTF3C4, AARS2, RADIL, MNX1, ADAM11, MCM2, PRRT4, MCM7,
MAPK8IP2, NKRF, NLE1, E2F1, RIMS4, KHSRP, FBXL19, NPTX1, NKX2-5, SF3B3, CHAF1A, EPHA8, URB2, ENTREP3, NOC2L, YY1, KCNC1, USP22, TICRR, WNK2, CENPV, TCOF1, BRSK2, ZNF473, EMILIN3,
CDC25A, KDM5C, MDC1, EXO1, FOXB1, EFNA2, GATAD2A, REEP2, DNAAF5, HMX1, RBM10, TRIM28, TBC1D10B, SKP2, TAF5, TRIM11, NPAS1, LLGL1, POLE, SPEN, DHX37, BLM, TAF5L, FZD9, LRFN1,
HRK, ZFP64, TOP3A, ADCY1, RNF40, SIX1, TMEM201, CCDC117, MSH6, ILF3, ZNF687, DVL2, CDX2, TIMELESS, ZNF48, KIF22, FAM53C, PPRC1, ZNF764, SOCS7, ACTMAP, HROB, TWNK, BCORL1, DHX34,
PRRC2A, SMIM45, CTB-50L17.10, RBM14, MCM10, GATA4, UHRF1, SULT4A1, DOT1L, DLX4, ORC1, LBX1, DHFR, SDK2, KCNJ11, FOXO3B, NKX3-2, CCNF, CSK, ADAT3, PARP1, USP1, ANKRD13B, ZIC2, PRPF8,
MBD3, LSM11, ENTR1, ZBTB12, GTPBP1, GTSE1, ZBTB39, SCML2, MCM5, LRRC47, TLX3, CHERP, NUP205, LRP3, AMH, RNPS1, BEND4, ZC3H4, FOXK2, INCENP, NKD2, WRAP73, PPP2R3B, LRWD1, BSN,
SOX8, KRTAP19-1, SDE2, FANCE, MCM4, POU4F1, PHF21B, MYBBP1A, FOXG1, TRIM65, GRK6, BARHL2, TEDC2, CDCA5, POLR3A, NONO, MCM3, CDC7, LIN28B, SBF1, NCAPD3, TARS2, RP11-424C20.2, ZNF212, RCC1,
FOXRED2, RFC5, HOXD13, ATP1A3, TCF3, KRI1, HES4, NCAPH2, RRP7A, PIP5K1A, TLE3, PDXP, MATK, NELFA, ADNP2, UTF1, PPM1E, SH2D7, TIGD5, SIMC1, ZNF768, DUS3L, SENP3, SPSB4, MPP2,
DLX2, RACK1, DNMT1, HMGXB4, DIRAS1, MED24, DAXX, CAND2, FANCA, ARHGAP19, KBTBD6, CDC45, HTR6, TP73, PRR7, RAB39A, KIF26A, RAD54L, DTL, GAREM2, MAML1, PITX3, POLA2, RCC2, LMNB1,
BIRC5, SUV39H2, RBM15B, CCSAP, ZNF536, SIX4, TIPIN, WIZ, PKMYT1, ZNF317, BEND3, FAM171A2, SAMD1, PPP5C, WNT10B, FBXO5, MED26, KLHL11, GTF3C1, FOXI3, MCM6, KCTD15, TELO2, PLK1, PLAGL2,
THOP1, TRIM9, HNRNPL, JPH1, RABL6, ZNF324, POLG, NEUROG2, DIS3, TSEN54, P2RY11, STRN4, CEP72, RAVER1, APC2, KCNB2, HDHD5, AURKB, CAPN15, INTS7, ADGRL1, NOM1, GTF3C5, ZC3H18, GNG13
